# untitled

Organism: Rattus norvegicus
Source: PANTHER Pathway, Enrichment Map gene sets
Note: members projected from human orthologs

Genes (54):
- Adcy5 (adenylate cyclase 5)
- Prkcg (protein kinase C, gamma)
- Edn2 (endothelin 2)
- Prkcd (protein kinase C, delta)
- Akt3 (AKT serine/threonine kinase 3)
- Akt1 (AKT serine/threonine kinase 1)
- Gucy1a1 (guanylate cyclase 1 soluble subunit alpha 1)
- Adcy6 (adenylate cyclase 6)
- Ednra (endothelin receptor type A)
- Prkacb (protein kinase cAMP-activated catalytic subunit beta)
- Adcy4 (adenylate cyclase 4)
- Gucy1b1 (guanylate cyclase 1 soluble subunit beta 1)
- Adcy1 (adenylate cyclase 1)
- Prkcq (protein kinase C, theta)
- Prkce (protein kinase C, epsilon)
- Ednrb (endothelin receptor type B)
- Adcy3 (adenylate cyclase 3)
- Raf1 (Raf-1 proto-oncogene, serine/threonine kinase)
- Prkci (protein kinase C, iota)
- Itpr1 (inositol 1,4,5-trisphosphate receptor, type 1)
- Prkar1b (protein kinase cAMP-dependent type I regulatory subunit beta)
- Prkch (protein kinase C, eta)
- Prkca (protein kinase C, alpha)
- Gnal (G protein subunit alpha L)
- Araf (A-Raf proto-oncogene, serine/threonine kinase)
- Nos3 (nitric oxide synthase 3)
- Prkar2b (protein kinase cAMP-dependent type II regulatory subunit beta)
- Gna11 (G protein subunit alpha 11)
- Prkaca (protein kinase cAMP-activated catalytic subunit alpha)
- Gucy1a2 (guanylate cyclase 1 soluble subunit alpha 2)
- Pla2g4a (phospholipase A2 group 4A)
- Prkar2a (protein kinase cAMP-dependent type II regulatory subunit alpha)
- Map2k2 (mitogen activated protein kinase kinase 2)
- Plcb4 (phospholipase C, beta 4)
- Map2k1 (mitogen activated protein kinase kinase 1)
- Itpr3 (inositol 1,4,5-trisphosphate receptor, type 3)
- Adcy10 (adenylate cyclase 10)
- Gnaq (G protein subunit alpha q)
- Plcb1 (phospholipase C beta 1)
- Adcy8 (adenylate cyclase 8)
- Akt2 (AKT serine/threonine kinase 2)
- Prkcb (protein kinase C, beta)
- Mapk3 (mitogen activated protein kinase 3)
- Mapk1 (mitogen activated protein kinase 1)
- Gna14 (G protein subunit alpha 14)
- Plcb2 (phospholipase C, beta 2)
- Plcb3 (phospholipase C beta 3)
- Prkg2 (protein kinase cGMP-dependent 2)
- Prkcz (protein kinase C, zeta)
- Edn1 (endothelin 1)
- Itpr2 (inositol 1,4,5-trisphosphate receptor, type 2)
- Edn3 (endothelin 3)
- Adcy2 (adenylate cyclase 2)
- Adcy7 (adenylate cyclase 7)

Identifier: P00019
